GO term: trigeminal motor nucleus development
Species: Homo sapiens
Database: Gene Ontology annotations
Description: The process whose specific outcome is the progression of the trigeminal motor nucleus over time, from its formation to the mature structure.
Identifier: GO:0021731
Parent terms: is a neural nucleus development; part of pons development
Aspect: biological process
Evidence codes: IEA electronic annotation

Genes annotated directly (1):
- GRIN3A (glutamate ionotropic receptor NMDA type subunit 3A): involved in, IEA
